microRNA set: YWHAG
Species: Homo sapiens
Database: miEAA, miRTarBase mature

microRNAs (34):
hsa-let-7e-5p hsa-miR-125a-3p hsa-miR-132-5p hsa-miR-141-3p hsa-miR-16-2-3p hsa-miR-181b-3p hsa-miR-195-3p hsa-miR-217-5p hsa-miR-222-3p hsa-miR-30a-3p hsa-miR-30d-3p hsa-miR-30e-3p hsa-miR-3157-5p hsa-miR-338-5p hsa-miR-33a-5p hsa-miR-33b-5p hsa-miR-377-3p hsa-miR-3934-5p hsa-miR-4687-5p hsa-miR-4690-3p hsa-miR-4802-5p hsa-miR-485-3p hsa-miR-509-5p hsa-miR-544a hsa-miR-5685
hsa-miR-6826-5p hsa-miR-6894-5p hsa-miR-7154-3p hsa-miR-764 hsa-miR-765 hsa-miR-766-5p hsa-miR-770-5p hsa-miR-8070 hsa-miR-96-5p
